Organism: Homo sapiens
Source: Harmonizome dataset Rummagene Transcription Factor Associations 2026
Set type: transcription factor
Association: gene-transcription factor associations from automated text-mining of biomedical literature
Measurement: association by text-mining

Genes (58):
AGO1, AKT1, BCL7B, BEND7, BTBD6, CDK16, COX4I2, CPEB4, CRTC3, DCBLD1, ECPAS, EGFL6, FBXO28, FEM1A, FRS2, GRWD1, GTF3C3, HDAC7, HMGXB3, IK, IKZF5, IL4R, KLRK1, LAT, LSM5,
MAD2L1BP, MINPP1, MMP19, MYO15B, NKX2-1, NOTCH2, P3H3, PCCB, PCDHGB6, PELI3, PLEKHM2, PPP4R3B, PSMG1, RALBP1, RGN, RNF20, RNF6, SEL1L3, SENP1, SMARCC2, SNX20, SPG11, SPR, SRD5A3, SRP68,
SUPV3L1, SYTL1, TMX1, UNC45A, UQCRC2, XKR6, ZC3H12C, ZNF592

Set: PMC12486367-Supplementary_Data2.pdf-221-HOXA6_HOXA6
Study: PMC12486367
